# Increased fecal harderoporphyrin

Organism: Homo sapiens
Source: Human Phenotype Ontology gene annotations

Abnormally high concentration of harderoporphyrin in feces.

Genes with this phenotype in their diseases (1):
- CPOX (coproporphyrinogen oxidase): harderoporphyria (OMIM:618892, 3/3)

Identifier: HP:0034472
Synonyms: Harderoporphyrin high in stool
Parent terms: is a Increased fecal porphyrin
